Gene list: PMC9710780-pone.0278155.s001.xlsx-Down-reg DEG-In-VIP
Species: Homo sapiens
Database: Enrichr library Rummagene signatures
Study: PMC9710780
Set type: gene sets mined from supplementary tables of open-access papers
Resource: https://rummagene.com/

Labelled down (84):
- SPATA7 (spermatogenesis associated 7)
- CLSTN2 (calsyntenin 2)
- KLHDC10 (kelch domain containing 10)
- CHCHD3 (coiled-coil-helix-coiled-coil-helix domain containing 3)
- PTPRJ (protein tyrosine phosphatase receptor type J)
- SAMD4A (sterile alpha motif domain containing 4A)
- SVOP (SV2 related protein)
- ZFR2 (zinc finger RNA binding protein 2)
- TASP1 (taspase 1)
- HDAC8 (histone deacetylase 8)
- EVL (Enah/Vasp-like)
- RGS7BP (regulator of G protein signaling 7 binding protein)
- KCNIP1 (potassium voltage-gated channel interacting protein 1)
- SPRED1 (sprouty related EVH1 domain containing 1)
- RIMBP2 (RIMS binding protein 2)
- VWC2 (von Willebrand factor C domain containing 2)
- ACYP2 (acylphosphatase 2)
- PLPP4 (phospholipid phosphatase 4)
- CNR1 (cannabinoid receptor 1)
- IGSF11 (immunoglobulin superfamily member 11)
- CIRBP (cold inducible RNA binding protein)
- RARB (retinoic acid receptor beta)
- CRH (corticotropin releasing hormone)
- GALNT18 (polypeptide N-acetylgalactosaminyltransferase 18)
- SPRED2 (sprouty related EVH1 domain containing 2)
- ARHGAP20 (Rho GTPase activating protein 20)
- SFPQ (splicing factor proline and glutamine rich)
- EPHB1 (EPH receptor B1)
- ZER1 (zyg-11 related cell cycle regulator)
- DCC (DCC netrin 1 receptor)
- RANBP17 (RAN binding protein 17)
- NCALD (neurocalcin delta)
- ELOVL6 (ELOVL fatty acid elongase 6)
- NAV2 (neuron navigator 2)
- SRPK2 (SRSF protein kinase 2)
- BICDL1 (BICD family like cargo adaptor 1)
- ADCY8 (adenylate cyclase 8)
- SLC25A48 (solute carrier family 25 member 48)
- SHC3 (SHC adaptor protein 3)
- ICA1 (islet cell autoantigen 1)
- ENOX1 (ecto-NOX disulfide-thiol exchanger 1)
- INTU (inturned planar cell polarity protein)
- ITPR1 (inositol 1,4,5-trisphosphate receptor type 1)
- SGK1 (serum/glucocorticoid regulated kinase 1)
- NR3C1 (nuclear receptor subfamily 3 group C member 1)
- XKR6 (XK related 6)
- KIF26B (kinesin family member 26B)
- TMEM132D (transmembrane protein 132D)
- STRBP (spermatid perinuclear RNA binding protein)
- FOCAD (focadhesin)
- PDZD2 (PDZ domain containing 2)
- SOBP (sine oculis binding protein homolog)
- LIN52 (lin-52 DREAM MuvB core complex component)
- UNC13A (unc-13 homolog A)
- SORCS1 (sortilin related VPS10 domain containing receptor 1)
- SLC4A3 (solute carrier family 4 member 3)
- TARBP1 (tRNA guanosine 2 -O-methyltransferase TARBP1)
- TMEM178B (transmembrane protein 178B)
- MAPK4 (mitogen-activated protein kinase 4)
- GABRG3 (gamma-aminobutyric acid type A receptor subunit gamma3)
- PKP2 (plakophilin 2)
- JARID2 (jumonji and AT-rich interaction domain containing 2)
- CFAP221 (cilia and flagella associated protein 221)
- PNMA3 (PNMA family member 3)
- ENTREP2 (endosomal transmembrane epsin interactor 2)
- FAR2 (fatty acyl-CoA reductase 2)
- MAP3K13 (mitogen-activated protein kinase kinase kinase 13)
- SLC8A3 (solute carrier family 8 member A3)
- GPATCH8 (G-patch domain containing 8)
- GMDS (GDP-mannose 4,6-dehydratase)
- NPTXR (neuronal pentraxin receptor)
- PIP5K1B (phosphatidylinositol-4-phosphate 5-kinase type 1 beta)
- ZBTB16 (zinc finger and BTB domain containing 16)
- TRPC1 (transient receptor potential cation channel subfamily C member 1)
- SLC13A3 (solute carrier family 13 member 3)
- SREBF2 (sterol regulatory element binding transcription factor 2)
- HS3ST5 (heparan sulfate-glucosamine 3-sulfotransferase 5)
- AGBL4 (AGBL carboxypeptidase 4)
- AHI1 (Abelson helper integration site 1)
- AGO2 (argonaute RISC catalytic component 2)
- SCAMP5 (secretory carrier membrane protein 5)
- BRINP1 (BMP/retinoic acid inducible neural specific 1)
- SRRM4 (serine/arginine repetitive matrix 4)
- GGT7 (gamma-glutamyltransferase 7)
